Organism: Rattus norvegicus
Source: Gene Ontology annotations
Aspect: cellular component
Evidence codes: IEA electronic annotation; ISO sequence orthology

Genes annotated directly: part of, ISO (5):
Isca2, Bola3, Nubp2, Bola2l2, Bola2

Genes annotated directly: part of, IEA; ISO (6):
Bola1, Glrx3, Glrx5, Iba57, Isca1, Nubp1

Further genes annotated to more specific terms (12):
Ciao1 Ciao2a Ciao2b Ciao3 Ciapin1 Fxn Iscu Lyrm4 Mms19 Ndor1 Ndufab1 Nfs1

GO term: iron-sulfur cluster assembly complex
A protein complex capable of assembling an iron-sulfur (Fe-S) cluster.
Identifier: GO:1990229
Parent terms: is a protein-containing complex; part of cytoplasm
Child terms with annotated genes: cytosolic [4Fe-4S] assembly targeting complex (7); mitochondrial [2Fe-2S] assembly complex (5); mitochondrial [4Fe-4S] assembly complex (2)
